# Leukemia lymphoblastic acute t-cell

Organism: Homo sapiens
Source: miEAA, MNDR precursor

microRNAs (3):
- hsa-mir-20a
- hsa-mir-223
- hsa-mir-26a-1
